GO term: glial cell differentiation
Species: Drosophila melanogaster
Database: Gene Ontology annotations
Description: The process in which a relatively unspecialized cell acquires the specialized features of a glial cell.
Identifier: GO:0010001
Synonyms: glia cell differentiation; neuroglia differentiation
Parent terms: is a cell differentiation; part of gliogenesis
Child terms with annotated genes: glial cell fate commitment (3); glial cell development (34)
Aspect: biological process
Evidence codes: IDA direct assay; IEA electronic annotation; IEP expression pattern; IGI genetic interaction; IMP mutant phenotype; NAS non-traceable author statement; TAS traceable author statement

Genes annotated directly (11):
- fzr (fizzy-related): involved in, IDA PMID:18430931
- gcm (glial cells missing): involved in, IGI with gcm2 PMID:11532931; IMP PMID:11532931; TAS PMID:12732186; IMP PMID:16362045; 1 more
- gcm2 (gcm2): involved in, IMP PMID:11532931; IEP PMID:12167411
- hkb (huckebein): involved in, IMP PMID:16362045
- htl (heartless): involved in, IMP PMID:19597479
- loco (locomotion defects): involved in, IMP PMID:10079238
- N (Notch): involved in, IMP PMID:17157832; IEA
- pros (prospero): involved in, IMP PMID:10903176; IEA
- repo (reversed polarity): involved in, NAS PMID:12079765
- spin (spinster): involved in, IMP PMID:21562262
- ths (thisbe): involved in, IMP PMID:19597479

Further genes annotated to more specific terms (29):
cas, Cont, cora, Dr, fog, Galphai, Galphao, Gli, kune, Mdr65, moody, not, Nrg, nrv2, Nrx-IV, pasi1, pasi2, pck, Pex1, pyr, rau, salm, Sdc, sinu, spen,
stumps, sty, svp, vnd
